EIF2AK2 (eukaryotic translation initiation factor 2 alpha kinase 2)
Homo sapiens, KEA3, PIPs library

Content: binding partners predicted by PIPs

Interacting proteins (14):
CREBBP, EIF2S2, EIF2S3, JAK2, MAPK3, PDGFRB, PPID, PTPN2, REL, RELA, STAT1, STAT3, STAT5A, STAT5B
